Gene set: Serum proteins in vampire bat serum converted to HGNC by BLAST.
Species: Homo sapiens
Database: Enrichr library Enrichr Users Contributed Lists 2020
Set type: gene lists contributed by users
Resource: https://maayanlab.cloud/Enrichr

Genes (333):
IGLL1, PNP, APOA4, ANXA1, KPNB1, CORO1A, HBD, GBP2, ITIH2, F2, CSF1R, F13B, PGLYRP1, EEF1A1, PSMB1, ACTN1, DBNL, HBB, CAND1, ALB, ME1, TAGLN2, ARF1, SERPINF1, CTBS,
AMY2A, PSMA7, PTPA, APOA1, CFD, CKB, AK1, AFP, C6, PSMA6, FTL, CD44, PSMA3, TPI1, CKM, KRT6A, MGAM, VWF, QSOX1, LTF, PFN1, AZGP1, C8B, KRT2, MFAP4,
RBP4, SERPINA1, F12, ALAD, VCP, HYAL1, SERPINF2, HRG, LUM, BPGM, MASP2, C8A, PARK7, SERPING1, IMPDH2, GPLD1, SELL, KRT6B, PF4V1, ARHGDIB, CD14, GBP1, HSP90AA1, C8G, C5,
TPT1, KRT10, TALDO1, HSP90AA4P, A1BG, PRDX2, KRT79, PGD, LIPG, TUBB1, FCN2, PI16, KLKB1, ANK1, IGLL5, SERPINA6, JUP, SPP2, LYZ, YWHAZ, GCLM, S100A9, HP, ALDOA, PLG,
SERPINC1, LRG1, FLG2, SCGB2A2, PLTP, TTR, PGK1, ATRIP, TLN1, C4B_2, RAN, TPT1P8, PSMB4, HSPA2, C7, ADK, SNCA, PSMB5, ANG, TUBA4A, HAGH, ORM1, MYH9, GP1BA, CTSB,
HSPA5, CTSS, HBZ, PSMB3, MAN1A1, ECM1, ADIPOQ, ORM2, KRT76, RFESD, F5, IGFBP1, PF4, SERPINB10, APOC1, PRDX6, APOC2, CREG1, SAA2, PLA2G7, PCMT1, CCT4, CCT6A, LCP1, C2,
PLEK, PZP, AMBP, C1S, SOD1, C4A, KRT16, PIGR, PKM, FGG, C4BPA, C4B, PRPS1, IGFALS, MDH1, HABP2, LTA4H, F11, SAA1, KRT75, C3, MYO15B, KRT17, PSMA1, PROC,
CAMP, APOH, APOM, APOA2, KRT1, LGALS3BP, UBA1, KRT14, TUBB2B, CP, SCGB2A1, FKBP1C, UROD, CEACAM21, GAPDH, RAB1A, HPR, TGFBI, FGB, VIM, GC, MKRN2, LAP3, AFM, RARRES2,
LCAT, LDHA, SELENOP, RAP1A, CFH, GPI, CFP, EFEMP1, TTN, C1R, C1QC, PSMA2, GOT1, CD177, FCN1, HSPA4, VCAM1, KRT5, HBA2, GSTP1, GBP3, BTD, PPIA, PSMB2, SERPIND1,
SLC4A1, CFB, PKLR, GSN, PRG4, A2M, CAT, TKT, ACTG1, TXN, BPIFA2, HBA1, RPS27A, HPX, DPEP1, RAD23A, EHD3, AHCY, PSMA5, CCT5, AMY1A, KRT6C, KNG1, FCGBP, C1QB,
SFTPD, MBL2, FKBP1A, AHSG, GDI2, COLEC11, SERPINA3, PRDX1, DMBT1, PON1, SMPD1, PEBP1, FLNA, CAP1, CA2, ITIH1, GDA, CPN1, FBLN1, CPN2, ACP1, EEF1B2, LCN2, DSP, CLU,
RHOA, CFL1, VTN, ARHGDIA, F9, LBP, ACE, USP14, FERMT3, TF, PPA1, CLEC3B, CFI, ENPP2, MINPP1, DPEP2, EEF1A1P5, FGA, BLVRB, AMY1C, FN3KRP, ACTG2, AMY1B, APOE, ITIH3,
FN1, HGFAC, MASP1, AMY2B, C1QA, MSN, TUBA1B, PGLYRP2, GPX1, PCTP, NAP1L4, TFRC, PROS1, NME1, H6PD, HMBS, APOC4, HSPA8, CSRP1, AGT, CLCA1, CAPNS1, CPB2, VCL, WDR1,
C9, ITIH4, FBP1, PROZ, APOB, ENO1, GPX3, SERPINA10
